GOCC_ROD_PHOTORECEPTOR_OUTER_SEGMENT
Homo sapiens, MSigDB 2026.2.Hs, GO cellular component

rod photoreceptor outer segment

Exact source: GO:0120200

Members (8):
ANK3, ATP1A4, SPATA7, GUCY2F, RD3, CNGB1, CNGA1, SLC24A1
